Set: protein localization to peroxisome
Species: Homo sapiens
Database: Harmonizome dataset GO Biological Process Annotations
Description: A process in which a protein is transported to, or maintained at, a location in a peroxisome. (Gene Ontology, GO_0072662)
Link: http://amigo.geneontology.org/amigo/term/GO:0072662
Set type: biological process
Association: gene-biological process associations from curated gene annotations
Measurement: association by literature curation

Genes (16):
- PEX16 (peroxisomal biogenesis factor 16)
- PEX1 (peroxisomal biogenesis factor 1)
- PEX7 (peroxisomal biogenesis factor 7)
- PEX19 (peroxisomal biogenesis factor 19)
- PEX5L (peroxisomal biogenesis factor 5 like)
- PEX6 (peroxisomal biogenesis factor 6)
- ZFAND6 (zinc finger AN1-type containing 6)
- PEX12 (peroxisomal biogenesis factor 12)
- RAB8B (RAB8B, member RAS oncogene family)
- PEX26 (peroxisomal biogenesis factor 26)
- PEX5 (peroxisomal biogenesis factor 5)
- PEX3 (peroxisomal biogenesis factor 3)
- PEX2 (peroxisomal biogenesis factor 2)
- PEX14 (peroxisomal biogenesis factor 14)
- PEX10 (peroxisomal biogenesis factor 10)
- LONP2 (lon peptidase 2, peroxisomal)
